Gene list: Lipoamide dehydrogenase deficiency
Species: Homo sapiens
Database: Enrichr library Rare Diseases GeneRIF ARCHS4 Predictions
Set type: genes associated with a disease
Resource: https://www.ncbi.nlm.nih.gov/gene/about-generif

Genes (200):
XIRP1, ADPRHL1, FITM1, LDB3, HSDL2, LDHD, HRC, PPP1R3C, HSPB2, SMPX, ENO1, ACTA1, GOT2, RPL3L, TNNC1, TRIM54, OBSCN, MYOM1, TMOD4, CASQ1, VDAC1, ATP2A1, TEAD4, ETFA, CLUH,
CKMT2, IARS1, MYL3, PFKM, RBM24, LMOD2, NRAP, SCN4A, NT5C1A, TNNT1, G3BP1, SLN, AFG3L2, SYPL2, SMTNL2, PHB1, PGAM1, GOT1, HSPB2-C11orf52, MYL1, TRAP1, TPM2, SLC25A3, VDAC2, MYPN,
HNRNPF, HJV, MYH7, MYOT, ASB10, KLHL41, TNNI1, TMEM52, KLHL38, RPL7P3, GYS1, ADSS1, AC013461.1, CACNG1, GAMT, MYBPC1, TUFM, CKM, LRRC14B, TSR1, MYL11, PGAM2, SGCA, SNTA1, TRDN,
PERM1, GART, TXLNB, CYCS, TCAP, MRPL37, SRL, MYO18B, SMTNL1, PPDPFL, USP13, XIRP2, APOBEC2, CS, HSPB7, SYNPO2L, CFL2, CYB5R1, SLC25A4, ESRRA, HSPB3, HSPA9, PHKA1, MB, ENO3,
NPY6RP, FBP2, DCAF6, MFN2, CMYA5, CACNA1S, CCT7, ACTN2, UNC45B, MYOM2, DHRS7C, CYC1, NMRK2, CORO6, MYLK2, KIF1C, PDLIM3, LRRC2, GHITM, ALPK3, ALDOA, DES, ASB2, ANKRD2, MYH2,
EIF3M, CSRP3, HADHB, MYOZ2, SH3BGR, FABP3, SDHD, FBXO40, SCN5A, PRKAG3, ANKRD23, ETF1, COX6A2, STBD1, UQCRC2, HSPD1, DLAT, TNNT3, ACO2, MYADML2, CAVIN4, NAA50, MYF6, SLC25A5, CA3,
C1QBP, TNNI2, C10orf71, PEBP4, PACSIN3, FYCO1, SGCG, PPP1R3A, LRRC39, AMPD1, LRPPRC, GPD1L, TNNC2, ATP2A2, JPH2, SMYD1, CLIC5, STAC3, DUSP13B, PGM1, CCT3, XRCC6, ATP5F1B, SDHA, STYXL2,
TMEM38A, AHCY, SLC41A1, MYOM3, CASQ2, MDH2, PRDX3, ASB5, MYOZ1, MYBPC2, SMCO1, AGL, PRDX1, FHL3, COQ8A, MTHFD1, SDHB, PROB1, UQCRC1, KLHL31, HHATL, CCT6A, PLPP7, BTBD1, PYGM
